Gene set: VMRC-LCD
Species: Homo sapiens
Database: Enrichr library DepMap WG CRISPR Screens Sanger CellLines 2019
Set type: genes whose CRISPR knockout reduces the fitness of a cancer cell line
Resource: https://depmap.org/

Genes (500):
ACKR4, ADH5, ADRM1, AK4, AKTIP, AMD1, ANAPC15, ANKRD11, ANKRD36, ANLN, AP1S2, AQP12B, AQP7, ARF6, ARL1, ARL8B, ARPC2, ASCC1, ASCL1, ATL2, ATP2B1, ATP5F1B, ATP5F1C, ATP5MGL, ATP5PB,
ATP5PD, ATP5PF, ATP5PO, AZGP1, BAK1, BAP1, BORA, BPTF, BRD2, BRD8, BTBD7, BTF3, BUD13, C16orf90, C19orf53, C9orf78, CAB39, CBLL1, CBX3, CCAR1, CCDC107, CCDC12, CCDC144A, CCDC174, CD3D,
CD46, CDAN1, CDCA5, CDK12, CDK2, CELSR2, CENATAC, CENPH, CENPO, CENPQ, CENPT, CEP192, CEP295, CEP85, CFAP20, CHCHD3, CHKA, CIAO2A, CKS2, CLASRP, CMC1, CNOT1, CNTNAP3B, COA5, COA7,
COMMD3, COMMD6, COPS3, COQ3, COQ4, COX10, COX5A, COX6B1, COX7C, COXFA4, CPAP, CPSF4, CROCC, CSDE1, CSNK2A1, CSNK2A3, CTAG1B, CTAGE9, CTU1, CUL2, CWC25, CWF19L2, CXADR, CYCS, DAP,
DCAF15, DCP2, DDX11, DDX3X, DDX51, DEFA4, DEFB103B, DENND10, DHX33, DHX35, DICER1, DIDO1, DIS3, DLAT, DLD, DLST, DMRTB1, DNAJA1, DNAJC9, DRD5, DROSHA, EBLN1, EDC4, EED, EEF1G,
EEF2KMT, EIF1AY, EIF2B1, EIF4B, EIF4E2, EIF4G1, EIF4G2, ELP6, EMC2, EMC3, EMC4, EMC7, ERCC6-PGBD3, ETNK1, EXOSC1, EZH2, FAHD2B, FAM133B, FAM204A, FAM25A, FAM86C1P, FAM91A1, FAR2, FDFT1, FDPS,
FECH, FIBCD1, FLII, FLVCR1, FNBP4, FNTB, FOXA2, FOXK1, FPGS, FUBP1, GABPB1, GAR1, GFER, GLE1, GLUL, GOT2, GPATCH1, GRXCR2, GTF2H2, GTF2H3, GTF2IRD2B, H2AC12, H2AC18, H2AC20, H2AZ1,
H3C15, HASPIN, HBS1L, HCCS, HEATR6, HEPN1, HERC1, HGS, HIGD2A, HMGB3, HMGN2, HMGN4, HNF1A, HNRNPA1, HNRNPA1L2, HNRNPCL1, HRH4, HSPD1, ID2, IDI1, IFNL2, IL6ST, INTS12, INTS5, IPO7,
ISCA1, ISCA2, ISY1-RAB43, ITGAV, KANSL1, KAT5, KCNF1, KDM1A, KEAP1, KIDINS220, KIF14, KIF18B, KIF20A, KLF16, KRABD4, KRT8, KRTAP12-4, KXD1, L3MBTL3, LAMTOR2, LARP1, LDB1, LENG8, LGALS9, LGALS9C,
LHX4, LIAS, LLPH, LPIN1, LSM1, LTF, LTN1, LYZL2, MAD2L1BP, MAFG, MAGEA2, MAGED4B, MAP1LC3B, MAP3K4, MAPK14, MATR3, MBD3L3, MBOAT2, MBTPS1, MBTPS2, MCL1, MCPH1, MCTS1, MED12, MED8,
MICOS10, MIMS1, MIS18A, MIS18BP1, MIX23, MLST8, MMS19, MRE11, MRGBP, MRPL11, MRPL57, MRPS18A, MRPS18C, MRPS25, MRPS28, MRPS31, MRPS34, MRPS5, MST1, MT1A, MT1B, MTHFD1, MVD, MYBL2, MYCN,
MYL12A, MYL12B, MYRF, NAA25, NACA, NAMPT, NDC1, NDUFA8, NDUFAB1, NDUFB10, NDUFB4, NDUFS1, NDUFS2, NDUFS8, NDUFV1, NF1, NFE2L1, NFYA, NFYB, NHERF4, NOC4L, NOL11, NOMO1, NOP2, NOP53,
NRBF2, NUMA1, NUP188, NUP35, NUP58, NXT1, OAZ1, ODF1, OGDH, OIP5, OLA1, OSBP, OTUD5, OXA1L, PARL, PATL1, PAXBP1, PCNT, PDAP1, PDCD2, PDE6H, PDHA1, PDHB, PDPR, PDSS1,
PEAR1, PELO, PFAS, PGM3, PIK3C3, PIK3R4, PINX1, PIP5K1A, PLA2G10, PLAC9, PNISR, POLR1D, POLR3D, POTEG, POU5F1, PPIE, PPP1CA, PPP1R14B, PPP1R15B, PPP2R3C, PPP4R2, PPRC1, PRAC1, PRCC, PRDM10,
PRP4K, PRPF39, PSMD5, PSMD8, PTBP1, PTMS, PTPN20, PTTG2, RAB10, RAB1A, RAD52, RBM48, RBPJ, REM1, RER1, REV3L, RFPL2, RGPD2, RING1, RNASEK, RNF103-CHMP3, RNF151, RNF40, ROMO1, RPL10,
RPL36AL, RPN2, RRAGA, RSPH9, RTTN, SASS6, SCAF1, SCAP, SCARF1, SDHA, SDHB, SDHD, SEC16A, SEC23B, SFSWAP, SFTA2, SGF29, SGO2, SKA3, SKP2, SLC25A38, SLC25A5, SLC31A1, SMCHD1, SMG7,
SMS, SNIP1, SNRNP48, SNRPC, SOX2, SPANXA2, SPRR1B, SPRR2G, SREBF1, SSBP3, STAG2, STAT3, STEEP1, STIL, SUCLG1, SUGT1, SUMO1, SUMO2, SUPT4H1, SURF6, SVBP, TADA2B, TADA3, TAF13, TAF1D,
TAF2, TAF4, TAF8, TBCC, TBP, TCERG1, TCF12, TEDC1, TELO2, TEX19, THAP11, TIMCC, TLK2, TMEM258, TMEM41B, TMX2, TOMM20, TOR1AIP2, TRA2B, TRAIP, TRAM1L1, TRAPPC13, TRIM48, TRIM61, TRMT11,
TRNAU1AP, TSC22D2, TTF1, TTF2, TUBE1, TUBG2, TUT7, UAP1, UBA3, UBA6, UBE2H, UBE2S, UBR5, UPF3B, UQCR10, UQCR11, UQCRC1, UQCRC2, UQCRH, URM1, USP36, USP8, UTP3, UVRAG, VHL,
VPS16, VPS37A, VTI1B, WAC, WAPL, WBP1, WDR24, WDR46, WDR83, XAGE3, XPO5, XRN1, YPEL5, YWHAE, ZC3H13, ZC3H18, ZMAT5, ZNF181, ZNF212, ZNF431, ZNF559, ZNF593, ZNF730, ZNF85, ZRANB2
